# Metabolism of steroid hormones

Organism: Homo sapiens
Source: Harmonizome dataset Reactome Pathways 2024
Set type: pathway
Association: protein-pathway associations from curated pathways
Measurement: association by literature curation

Genes (36):
HSD17B2, HSD17B12, CYP11A1, HSD11B1, STAR, SRD5A3, CYP21A2, HSD17B14, STARD4, STARD3, AKR1B15, POMC, HSD11B2, AKR1B1, HSD3B1, CGA, CYP19A1, HSD3B2, SERPINA6, STARD6, SRD5A2, HSD17B1, TSPO, STARD3NL, LHB,
FDX1, FDXR, TSPOAP1, HSD17B3, STS, FDX2, CYP11B1, CYP17A1, HSD17B11, SRD5A1, CYP11B2

Link: https://reactome.org/PathwayBrowser/#/R-HSA-196071
